Buchnera aphidicola (Uroleucon erigeronensis): curated Gene Ontology annotations
Source: UniProt-GOA
Evidence codes: ISS sequence or structural similarity

ketol-acid reductoisomerase activity (molecular function, GO:0004455)
- ilvC (Ketol-acid reductoisomerase (NADP(+))): enables, ISS
